Gene list: PMC3958134-tx400402j Si 004.xlsx-PS up-Unnamed 10
Species: Homo sapiens
Database: Enrichr library Rummagene signatures
Study: PMC3958134
Set type: gene sets mined from supplementary tables of open-access papers
Resource: https://rummagene.com/

Labelled up (1025):
DCC, RETREG1, ALPK2, TNFSF11, FAM110C, TMOD2, TNIK, CHN2, SATB2, MANEAL, KRT8, ALPP, DLX4, PYGL, SYT7, CNMD, SLC30A1, KLHL29, GPR160, TACSTD2, PDE3A, MIDEAS, NOCT, INPP4B, ADRA2A,
GABRG2, ADGRL4, GXYLT2, PLAAT1, DOCK9, CR1L, MNX1, TANC2, SUSD3, HNMT, CEBPB, RASL11B, LYSMD2, GNG11, ITGA9, HERC6, SLC7A11, DSC2, TRIM38, LPAR3, SLC1A1, ESRP1, BCHE, SPAG6, GPR85,
HAND1, MYCN, COL1A2, CORO1A, GSN, MYO7A, SLC27A6, SLC7A10, KANK4, DCAF12L2, SYBU, CHODL, ACSM3, SLC4A11, RAB29, AKR1C4, CDCA7L, DAPK1, ITM2A, PHLDA1, AMIGO2, CBLC, MGARP, CHSY1, PYHIN1,
TRPS1, GADD45B, MTMR6, CCDC3, ANKRD1, FAM13C, HSPA4L, IRF6, REEP1, MACC1, TPD52L1, PLP2, SKAP2, SLC49A4, CRISPLD2, SGMS2, TWIST1, SCNN1A, PRSS12, MEF2C, POLR3G, SLC19A3, TAC1, ARHGEF3, PIWIL4,
DEPDC7, EMP1, MT2A, SLC16A4, PABPC5, NID1, DHRS2, PDZD2, SLC25A30, ALOX5, TNFSF9, ABCB6, MFSD6, RADX, ACSL1, EDNRA, CHSY3, GJA3, HS6ST3, KITLG, NPNT, CR1, NEGR1, SYT14, PTGER4,
STC1, SNX1, PGM2, FYN, LAMA2, PLXNA2, TMEM144, KLHL4, ASB9, LYPD6B, ABCB4, ADAM28, CDCA7, PLA2G2A, KIT, G0S2, CLDN11, STEAP3, ID4, FBXL16, EML6, SPAG1, ARHGAP29, KISS1R, GSTM3,
KYNU, NPL, TRIM9, NDRG4, ZFP3, ST14, DLX2, CPE, PCP4L1, L1TD1, CHL1, NEFL, ZNF750, ST8SIA3, EDN1, CTHRC1, TIFA, MATCAP2, SLC38A6, FAM89A, LAYN, GATA2, PCDH19, AMER2, SLC25A16,
NR3C2, CGA, TKTL1, SLC39A8, YAP1, CALCA, ITIH5, RSU1, CCDC69, HPDL, KLRG2, FAM114A1, DSP, UCP1, EPAS1, SPP1, GATA6, FREM1, CPNE4, PLAT, SLC10A4, DFFA, CYP39A1, STRA6, HLA-DQB1,
CD9, SH2D5, MYOCD, RIPOR2, MAPT, MPC1, LIPA, FAH, RBM47, C8orf44-SGK3, DCAF12L1, GYPC, CASP8, ANXA9, COL5A3, VGLL3, SH3KBP1, HCK, SLC35D3, RGS5, NLRP2, ELAVL3, FAR2, RNF128, DRC11,
MYOF, EXPH5, SP140, S100A6, TRIM6, AK4P3, SERPINI1, PDK1, SPINK1, BNIPL, PLXND1, MAN1A1, LRRC1, ANKRD44, S100A10, CMPK2, RIPK4, DLX3, OSTF1, SDF2L1, TTC29, NPR3, PRR16, TRIM25, FOS,
FNIP2, TEX15, COL11A1, CRABP1, FOXP1, GALE, ACP3, DPF3, CA12, HOPX, EGFR, MAOA, SMTNL2, SGPP1, ANXA3, CDH3, STYK1, SERPINB9, PRSS16, ABAT, DYNC1I1, ARHGAP6, DNER, HEY2, INHBA,
ITPR2, HK2, SLCO4C1, INSC, FABP7, RDH10, EPHA6, GTSF1, OLFML2B, PCDH20, HPS3, CEP126, USP43, EYA1, CXCL12, NPFFR2, MYCT1, SLC1A3, BTG3, ADK, BDKRB2, MRS2, HHIPL2, NFIA, ADCY2,
DUSP1, RGCC, PDGFC, APOBEC3H, PLOD2, TMEM54, MPP1, THBS2, ETS1, ARRB1, HSPA12A, BBS9, HOXA1, APOBEC3F, RARB, BNC2, MAN1A2, KCNH7, RAB20, MBOAT1, SULT1C3, SLC7A1, TMEM139, ALPI, TINCR,
SOSTDC1, CYP1B1, LPGAT1, RASSF6, KRT18, MAF, NWD2, KCNJ8, RPS6KA2, LRRN3, CHAC2, GPX3, N4BP2L1, DTNA, HACD4, COLEC12, RIOX2, ATP8B1, IL1R1, IFI30, ATP6V0D2, FOXC1, HK1, CHST15, MEIS2,
ESYT2, CNR1, MNDA, CPVL, LRP11, NTM, RUNX2, PRR15, NMNAT2, CLSTN2, WNT6, OPCML, OSBPL3, LRRN4, FAM241A, HMCN1, SLC46A1, KLF5, NANS, GALNT18, DENND2C, PLEKHA2, ADGRE2, NOG, ALDH1L2,
CCDC169, RUNDC3B, RHOBTB3, GABRB2, RELN, FAM110B, RHOQ, PCLO, BEX2, SNCA, PKM, SPARCL1, RASGRP2, SLC40A1, TMEM243, TBC1D8B, IRX4, BMPR1B, SLFN5, EPCAM, SNAP25, TLR3, BCL11A, ALX1, ADAMTS19,
GREM1, HMOX1, SPINK2, RCAN1, PPP2R2C, NME1, SULT1C4, LYN, SLFN12L, GLT8D2, AJAP1, TCF19, LRP10, SEL1L3, CDH1, CYP26B1, CA3, PAX7, SEC24D, PPARGC1A, SLC2A13, CDC50B, ERP27, CYB5A, NEB,
BPNT2, PIEZO2, ATRNL1, TMEM154, HLA-DQB2, VAV3, SMAD7, PPP1R3B, DACT1, DCAF4L1, PDE4DIP, METRNL, PAK6, SLC35G2, FN1, WDR72, FGF18, CA8, HPGD, GLRX2, PLD1, FMO1, PXDC1, SLC37A1, PDIA5,
COL5A2, SLC43A1, MPZL2, PPARA, LY75, STMN2, SPHK1, TAFA4, PDLIM3, ASTN2, GNAS, KLKB1, SLC44A3, GRK5, FLT1, SYNE3, CLDN10, TAGLN2, DACH2, CRYL1, RIMBP2, ACKR3, VASH2, GAP43, EPB41L5,
PLS1, SMYD2, BAZ1A, DPYD, WNT5A, IDH2, UGT8, APOBEC3G, ARAP2, MT1X, PHLDA2, EYA4, CALB1, NR2F1, DLX5, ANXA2, SH3BGR, EPSTI1, GABRP, COL5A1, TAOK3, SFMBT2, MORC4, CHCHD4, CRISP3,
LYPD3, THSD7B, RPS24, SEMA3C, VGLL1, TESC, RNF144B, BICC1, PDE4B, IRX3, OPN3, RORB, CEP85L, SPTLC3, DCAF4L2, DDIT4, BAG2, CORO2A, PLK2, KLF4, STEAP1B, TFAP2A, WWC1, LGALS3, ASXL3,
PPIC, FUT4, CDK6, SNX24, LGALS8, EFEMP1, SERTAD4, CSGALNACT1, TMEM100, IGFBPL1, SLITRK6, DEF6, ZFP42, GPR37, SCG3, ALPG, GABRA5, RAC2, CLIC6, RND3, SLC2A3, CXCL6, BMP4, PERP, SELENOP,
SRPX, GPM6A, CADM2, LINGO2, CBS, NANOG, EFNA1, PTGER3, PGM2L1, ZIC3, MITF, CD99, NLRP7, JCAD, PLCG2, SLC2A14, BAMBI, NRP2, MCOLN3, NRGN, SLC8A3, TENT5B, RAB3C, PDPN, TC2N,
DUSP5, PCDH9, SCRG1, ESRP2, DNAI3, ABCG2, SLC7A5, ERBB3, LMF1, MTCL3, NECAB1, TSPO, FZD10, GPR155, RFLNB, SLC13A4, STEAP1, MBNL3, COMTD1, HS6ST2, ERO1A, FOXD3, RAB25, PDGFRA, CHST9,
TDRD5, PGM1, ANG, S100A11, PRKCB, CDH6, CRABP2, KRT19, DNM3, LNX1, BNC1, CDH10, SFN, CNTN1, TFAP2C, ODAD3, ST6GALNAC2, LACC1, KCTD1, HACD1, POSTN, ENPP2, DCX, GPC5, EML4,
C1GALT1, RBM20, MAP3K5, USP28, TENT5C, RHOJ, ERMP1, BMPER, ATP2C2, ADGRB3, PARM1, SGK3, AKR1C1, PDLIM1, SCN4B, DCLK1, HAS2, ALCAM, SHANK2, CYRIA, ANXA5, FGD5, CNRIP1, CD302, BAG3,
RAB11FIP4, CCDC88C, PAG1, PCDH10, PRKCQ, CTSH, SLIT3, NSG1, MICB, ADAMTS15, SEPTIN6, KLF15, PFKP, AP1S3, TRPA1, RREB1, WFDC2, SLC30A4, SYNPR, CLDN4, JAZF1, MNS1, SPOCK1, BEX1, BSPRY,
ANXA2P2, LPAR6, CSF2RA, BHLHE40, HAPLN1, IDH3A, SLC46A3, SLC18A2, TFAP2B, CGNL1, JPH1, HGF, CSRP1, GATA3, NRIP1, GPR157, NANOGP1, KLF9, LYST, BRI3BP, SLIT1, RPRM, RAB40B, CCDC68, OAT,
RIMS1, ADAMTS3, NQO2, NANOGP8, PLA2G4A, SC5D, RBP7, PRNP, PPP1R1C, LACTB, ADORA2B, SLIT2, CYTL1, DENND4A, NPPB, MTUS1, RGS4, RBFOX1, MICAL2, SGK1, DPPA5, CACNA2D1, SP140L, ISL1, KIAA0040,
FERMT1, CCDC172, TANC1, ECE1, NPY, UBASH3B, GAS2, GABRA2, PLAC1, RNF43, LHFPL6, NXPH2, CREG1, GALNT3, ERG, ALKAL2, CFAP95, SEMA3E, ABCD3, TJP2, NFE2L3, TRIB3, GUCY1A1, FOXP2, CCN1,
GNG4, CFTR, PCGF5, SHTN1, CAST, NMI, ADAMTS17, SLC35F2, RAB40AL, PPM1J, SCN3A, CDH7, PRKCH, PRSS8, SHC3, DLC1, CDS1, SLC16A6, PDE4D, FAM162B, SLFN12, OLFML3, GUCY1B1, TRADD, AFAP1L1,
MPPED2, ELF3, FREM2, EPHA1, NRK, NMRK1, MUC4, ONECUT2, THRB, DLX6, GGTA1, PWWP2B, ELF5, TMPRSS4, ENOX1, SGPP2, GAS7, TRNP1, ATP10D, VDR, GSTP1, MTUS2, HS3ST5, MYLIP, FBN2,
OSBPL10, PPIB, ANGPT1, RUNX1T1, GPD1L, SFXN3, COL9A2, NRXN1, GCH1, DEPTOR, LPCAT2, TSLP, SLC7A2, LYPD6, PKP2, H2AJ, RAB27B, ARID5B, MTARC1, IGFBP7, S100B, ESRRG, EPB41L3, CFD, ANKH,
PTPRE, TRHDE, SOX9, CAV2, ENPP1, GRHL3, TMCC3, TMEM64, GHR, WNT4, TBC1D4, SLC16A7, RELL1, TNS1, BNIP3, GDAP1, SAMD4A, TMED5, NCOA7, AKR1C2, UCHL3, ELK3, PLSCR1, LHX8, ABLIM3,
SAT1, TDRP, EOGT, LY75-CD302, DOCK5, ZYG11A, SLC25A12, UNC5C, KIF16B, GBX2, CHGB, ZFP36L2, MEOX1, SIX1, MAGI2, ENO1, RAB40A, NR4A3, CCNE1, NABP1, EDNRB, SCN1A, ATP6V0A4, CRLS1, MBD2,
NAP1L5, ITGA8, RAB31, GDF10, COL6A3, MOCOS, SMARCA2, SMPDL3A, WIF1, CYP1A1, MUC15, GRHL2, EIF4EBP1, CDON, BMP5, PLEKHF2, CD47, MSX1, PPP2R5A, CTSV, DNAJC1, CXCL5, PLA2G12A, KCNK1, FBXO2,
ARHGAP18, CRIP1, PAX1, PITX2, UHRF1, SLC39A11, SULT1C2, DCXR, SCFD2, MGAT5, GPR158, CAV1, ZFHX3, ELMOD1, SLC8A1, PPM1H, ADAMTS1, MCC, INPP5F, CLIC4, RASEF, APOBEC3D, GATA5, EBF1, EPN3,
PROS1, TCERG1L, BMP7, MAL2, ADGRE5, GABRB3, DCAF4, CHCHD10, NEFM, MTHFD1, SCGB3A2, SORBS2, RBP1, EHD4, TSHZ1, ANXA1, CCM2L, HEBP1, ADGRG6, PAQR5, CPXM2, NTS, RHOB, HPSE, FER,
SLC16A3, KCTD12, APOBEC3B, PRDM1, RPRML, NR3C1, DKK3, MICA, MSX2, RNASE4, MBNL1, FGFBP3, PPP1R3D, NME8, SGCG, MACIR, NR4A2, SDCCAG8, CLDN7, COL14A1, KLHL14, AK4, TACC1, SNAI2, SMOC2,
KIRREL3, TOX, AFF3, BUB1B-PAK6, GLS, TMEM255A, MYO5B, ALG13, NPTX2, GABRB1, BACE2, NMU, ATP10B, DPP10, PPARG, VAMP8, PABPC4L, GM2A, GJB2, CTSL, SCN9A, SYNE1, PLCE1, ST8SIA4, TMEFF2,
ANXA11, TMEM163, SH2D4A, ITPR1, CEBPD, SPIRE1, ATF3, SPOCK3, CYP4X1, COBL, RBMS3, PRADC1, TRIM14, PPP1R14C, NETO1, ABHD15, ETNK1, LUM, PRKCA, PATJ, RIMS2, AKR1C3, CDH18, MME, MAST4
